stomatal complex patterning
Arabidopsis thaliana, Gene Ontology annotations

The regionalization process of establishing the non-random spatial arrangement of stomatal complex on the surface of a leaf. The stomatal complex is the stomatal guard cells and their associated epidermal cells.

Identifier: GO:0010375
Parent terms: is a regionalization
Aspect: biological process
Evidence codes: IBA biological aspect of ancestor; IDA direct assay; IGI genetic interaction; IMP mutant phenotype

Genes annotated directly (11):
- AT1G08750 (Peptidase C13 family): acts upstream of or within, IMP PMID:27208238
- AT1G80180 (uncharacterized protein): acts upstream of or within, IMP PMID:22631074 | involved in, IBA
- AT3G59350 (Protein kinase superfamily protein): acts upstream of or within, IGI with CLV1 PMID:33909893
- EPF1 (epidermal patterning factor 1): acts upstream of or within, IMP PMID:17639078 | involved in, IBA
- HK1 (histidine kinase 1): acts upstream of or within, IMP PMID:23184230
- MPB2C (movement protein binding protein 2C): acts upstream of or within, IMP PMID:19074626
- NRPB3 (DNA-directed RNA polymerase family protein): acts upstream of or within, IMP PMID:26989174
- SOL1: acts upstream of or within, IGI with TCX2 PMID:30665887 | involved in, IBA
- STOMAGEN (stomagen): acts upstream of or within, IDA PMID:20007289; IMP PMID:20010603 | involved in, IBA
- TCX2 (TESMIN/TSO1-like CXC 2): acts upstream of or within, IGI with SOL1 PMID:30665887 | involved in, IBA
- TMM (Leucine-rich repeat (LRR) family protein): involved in, IMP PMID:11090210; IMP PMID:11536724; IMP PMID:9684356

Genes annotated directly: involved in, IBA (4):
- AT1G15400 (uncharacterized protein)
- AT3G04850 (Tesmin/TSO1-like CXC domain-containing protein)
- AT5G20100 (plant/protein)
- TSO1 (Tesmin/TSO1-like CXC domain-containing protein)
